# response to Gram-negative bacterium

Organism: Mus musculus
Source: Gene Ontology annotations
Aspect: biological process
Evidence codes: IDA direct assay; IMP mutant phenotype

Any process that results in a change in state or activity of a cell or an organism (in terms of movement, secretion, enzyme production, gene expression, etc.) as a result of a stimulus from a Gram-negative bacterium.

Genes annotated directly (2):
- Foxk2 (forkhead box K2): acts upstream of or within, IDA PMID:38735474
- Il1rl2 (interleukin 1 receptor-like 2): acts upstream of or within, IMP PMID:33087566

Identifier: GO:0140460
Parent terms: is a response to bacterium
